NR2F2 (nuclear receptor subfamily 2 group F member 2) (part 4 of 8)
Homo sapiens, GTRD 20.06

Method: at least one ChIP-seq meta-cluster of the factor in the promoter, -1000 to +100 bp from the transcription start site

Bound genes, continued:
CNGA3, KRTAP12-2, PTGDS, UNC79, AC004069.1, ARIH1, LOC107985049, AP1B1P1, ENSG00000279768, MSANTD1, ENSG00000258457, ENSG00000212717, AC067969.2, TMEM218, ARG2, SPEN-AS1, HCN1, GALR1, SRSF4, SNAPC5, RNVU1-19, BZW1, RNU4ATAC6P, AL365181.4, TNNI2,
DNAJC14, AC007216.2, AP003900.1, EPB42, TTC32, CCDC92, HTR3A, NONO, NEK4P2, LOC124903852, TAGLN2, DHX58, TDRD15, PDCL3, AL158071.4, TULP1, NUMA1, MIR193B, GBGT1, VPS35L, ZNF169, AC112693.1, ENSG00000231095, MAT2A, AC006238.1,
RAB20, CXCL17, BDKRB2, ATP11A, ENSG00000269968, AC092811.1, NEFHP2, KRT16, AC008753.2, HOXC13, ENSG00000254140, ENSG00000282870, PLCG1-AS1, TNRC6C, LINC02444, AP005202.1, ENSG00000227682, SH3BP1, EAF2, ZNF775, SUCLG2, AC010973.1, PRAME, LOC101927164, NDUFAF5,
SDHAP3, SAXO4, DPAGT1, NGRN, ATP5F1D, LOC401703, UTP23, SLC35E2B, HSPB8-AS1, RPS2P34, ENSG00000231293, RASGEF1C, SMIM15, AP002770.1, DYNC2I2, SRGAP3, TMEM109-DT, TRMO, NEDD4L, C19orf53, H3-3B, DIS3L-AS1, LOC345471, NSMCE4A, MYO1B,
STAU1, CFAP46, RTN1, HAUS3, FRMD3-AS1, AC005479.2, ENSG00000271616, AGAP1P2, RASSF1-AS1, CFAP157, ENSG00000255122, ZNF763, GTPBP1, NIBAN3, A4GALT, CCDC22, GMIP, SLC16A10, ME1, SPATS2L, PDS5A, UBN1, SPTLC1P1, RNU6-10P, RHOBTB3,
AP001412.1, COMMD10, CHCHD3, RFFL, POLR3A, SLC4A1, ENSG00000271474, TMEM33, RYK, ENSG00000257246, FAM131A, ENSG00000224728, TMEM219, PLAGL2, SPIRE1, LNX2, ISM1, DCN, CR2, TRPC6P9, CCT3, RNU6-823P, LTC4S, ELOC, ENSG00000279697,
ZNF174, TRGJP, MRTFB, RAB24, CDC50B, LOC100419859, SLC30A10, PFKL, LYN, CDK8P1, ALG5, SH2D2A, ENSG00000213785, NDUFA3, FAM86HP, ENSG00000226239, AL392089.1, DNAJC5G, SH3GL1, LRRN2, VIM-AS1, ENSG00000228098, HAX1, RPLP1, ZBTB7B,
RNU1-52P, ZNF544, HDAC1, DPYSL3, PSMD2, AC100872.2, SULT1A1, ODAD2, CCDC180, GRSF1, DDR1, SCPEP1, ENSG00000237620, C6orf118, RRP15, DLG1-AS1, SHISA9, CABP2, ENSG00000214145, ABHD12B, ENSG00000273129, ENSG00000241690, ATP6V1E2, ENSG00000254348, ENSG00000236164,
PDGFB, ENSG00000271443, LOC105375638, NPTXR, NBDY, ENSG00000214900, ITFG2-AS1, KCTD17, SNTG2, CFI, KRT8P12, ACOX3, PRO1804, GTF2A2, MRPL3, PRRC2B, IL4R, MIR210HG, ACTA2, APOC1, NEUROD4, CLEC1B, MTERF2, FLVCR2, RPL19,
MYCL, BCL2L11, VASN, AC079313.2, TMEM184B, NHLRC2, MIR6767, AOPEP, GRAMD2B, HEXA-AS1, ZNF564, IL6ST, AC026336.3, HCFC1-AS1, QTRT2, ENSG00000234678, AC093821.1, NDUFC2, ETNK1-DT, ZNF30, CEP290, ENSG00000223299, AL136982.7, ENSG00000278877, UQCR11,
AC090844.2, BST2, SUCO, DACT1, LINC01370, MMP15, ENSG00000250106, AC022188.1, ENSG00000268364, LOC124900275, SH3TC2, BBC3, CANX, ENSG00000236347, AC120498.9, GALNT10, ENSG00000267852, SEC14L2, ENSG00000267203, KCNS2, PTBP3, ENSG00000227514, HMGN1P10, LRRC4, RNU6-243P,
ENSG00000229946, ENSG00000278939, LCP1, ST6GALNAC1, ASAP2, SRF, AC104411.1, DSG1-AS1, ENSG00000255001, GAL, IRAK1, WARS2-AS1, ENY2, NANOGNB, LINC01126, PGAM1P5, PM20D2, COL26A1, LINC02098, CLGN, FLJ12825, LINC01692, SPPL2B, TWF2-DT, SEC23B,
BAIAP2L2, ENSG00000271938, RNF182, UBOX5, AC096773.1, RIPOR3-AS1, RFX3, CD7, ZFP41, POLD4, TAPBP, OSGEP, CDK1, CHORDC1, LINC03102, ENSG00000227589, U47924.2, ACAD10, APOF, C9orf152, AC067838.1, ENSG00000250354, ENSG00000237861, HOXC-AS1, ENSG00000249986,
ENSG00000232815, LHX3, ZCWPW2, CCDC126, RPL13P5, EOLA2-DT, CARD11-AS1, AL138895.1, ENSG00000253266, RLN3, AC068205.2, ARL14EP-DT, SLC66A2, CDH23, TBC1D2, GJB6, ZEB1, RRS1-DT, MIR196A1, ENSG00000280916, LOC105374629, ENSG00000237662, AC009237.15, ENSG00000225675, PHF24,
ANTKMT, NOD1, CETN3-AS1, TIE1, ACP6, SELENOW, RPL4P4, CEPT1, ORM2, EIF3EP4, CLPX, TMEM42, SV2B, DAP, PIGG, RPS10, SOX11, UBR4, RNA5SP124, PDXK, CAB39, CEROX1, AC087276.2, HSD11B2, CDC6,
OGFOD3, ENSG00000213721, INAVA, BTBD19, ENSG00000276805, SART3, AL591643.1, AIG1P1, CD46, PREP, AL050327.1, ENSG00000260082, ZNF593, SLC6A11, CCL24, STX17, FP325332.1, AMZ2P2, PBX2, ENSG00000213228, AC132872.3, ENSG00000279452, ADCY7, FAM86JP, RNA5SP146,
ENSG00000247311, OR2Q1P, LOC107986400, KIF5C, SRSF6, BBS12, FRA10AC1, MIR153-1, MRS2P1, DOK1, CXCR4, ZSCAN16, PALS2, EEPD1, ENSG00000233827, SCAND1, LOC100128362, SV2C, AF213884.3, RRAS2, SPTY2D1, CTBP1-DT, ARHGEF4, LOC124902940, STK32C,
LINC01395, PARP8, SLC6A20, AL359182.1, TMC4, ERICH3, ENSG00000225871, ENSG00000279524, CROT, AP000769.2, CAPG, RNA5SP448, VAC14, TSPAN12, MVB12B, TM7SF3, LANCL2, ENSG00000273047, ENSG00000177738, UGT2B4, COL20A1, FGF20, NDOR1, ACAT2, DXO,
SLC26A4, LINC02774, PMEL, SRM, PKIA-AS1, PYCR1, PDIA4, ENSG00000280530, HAS1, ENSG00000259702, ENSG00000230918, MTFR2, CA3, SNTB2, AC068724.1, ENSG00000215572, LINC01586, DRD5, COL5A3, UTP18, ZNF525, TBL3, IRS1, GP6, USP44,
MIR4746, RPL10P15, KCNN1, ENSG00000225880, TULP2, RN7SKP127, SLC35F5, WDR86, TMTC4, TRIM56, HCP5, HDAC2, UBR3, ENSG00000226025, MEX3C, SLC6A19, CDC50A, LOC102724087, ARL5B, AP005482.2, CCDC122, PIP5K1B, DYNLT4, DPF2, TAF9,
TSPAN17, ENSG00000233247, EIF4E3, BACC1, ENSG00000225976, MIR6766, NR4A1, ENTPD8, MYO1F, ENSG00000219702, RN7SL716P, C20orf202, ENSG00000213126, ENSG00000224769, AADAT, AC078802.1, VIL1, LRCH4, GNPDA1, ELOA2, CYP2C60P, TRIM27, CFAP90, TNN, TRIM11,
AC010907.1, SLC2A4RG, LOC107986237, CRAMP1, AL583722.4, ST3GAL2, CCDC28B, COCH, SLC22A5, CADM2, RABGEF1, CD3D, ENSG00000246283, AL807757.2, MILR1, LINC01750, C11orf21, ZNF3, AC133919.2, ENSG00000230526, SYNJ1, NDC80, ENSG00000197214, KRT8P37, RNA5SP80,
FOXN2, BRAP, MC1R, TSLIG3B, CD164L2, ALG12, EXO1, ENSG00000275359, TP53INP2, RNU6-231P, CAMK2N1, XPNPEP1, FLJ40288, VPS4A, HSD17B6, UBAC2, LILRA4, SLC25A53, MARCHF5, EBF4, ENSG00000240006, ENSG00000228998, POLR1HASP, ADAR, ENSG00000146521,
SYCP1, EPCIP-AS1, ENSG00000241738, LEPROT, AL031123.2, ENSG00000235105, ENSG00000268186, ENSG00000236146, SERP2, COX5BP2, RGCC, TXLNG, HDLBP, GINS4, DRD4, ENSG00000272933, AL512625.2, WSCD2, HEXIM2-AS2, PEX12, AC007953.1, AP000347.2, LRP3, ENTPD1-AS1, TNFRSF9,
SVIL-AS1, SORD2P, PLXNA1, ENSG00000255054, CYP27A1, PRP4K, ENSG00000232354, RNU6-140P, PAPOLA, RBM19, GPBP1, BTRC, GCAT, VTCN1, ACADVL, ZNF99, BTG3, RRAGC-DT, NKAPD1, THAP9, AC119427.1, ENSG00000229782, S100A10, KLHDC2, LEPROTL1,
ACP3, AL031274.1, LOC105377155, C3orf38, MIR4699, METTL8, ARHGAP17, SLC8B1, WDR44, MTATP6P24, VRK3, RAP1GAP2, BHLHE23, LRP12, TNFRSF10B, MLEC, ENSG00000262099, C16orf90, TACR1, ENSG00000267598, SLC39A5, SS18L2, GRB10, RBM33, SLEAR,
CCN2, FRMPD1, ENSG00000235811, DSTN, HSDL1, AC079210.1, SLC30A2, CACNG5, PHOSPHO2, LOC107985020, FMN1, RBBP5, HABP4, ENSG00000257379, ENSG00000235888, PHACTR2, SERTAD3-AS1, BCL7A, ATP6V1H, RPL17-C18orf32, HYCC1, XPR1, FZR1, LINC01979, AC092127.1,
TMEM94, NDUFA11, TTC39DP, SPNS3, SUSD3, DDX39B, ENSG00000279401, RNU6-929P, AP006547.1, LYRM2, TAF3, AOC4P, ENSG00000252438, AC011005.4, MYCBPAP, ENSG00000255916, SLC35A3, RN7SL215P, RN7SL784P, TAFAZZIN, LINC02930, ENSG00000257252, ENSG00000213866, TLK2P1, AC091965.1,
GTF2H4, LINC01770, VWA1, ENSG00000263709, SNORD19, RAG1, ZFP57, IL17REL, GSPT1, CCNYL7, SF3B6, IZUMO2, RNU4-41P, ENSG00000267228, KIF23, THBS4, ENSG00000230428, ENSG00000229473, PPP2R5CP, GPC3, LPAR1, GNAI2P2, RPSAP18, RNA5SP429, LDHC,
GPR156, NHP2, PROX1, ITGA3, ENSG00000254363, GPS2, SLC38A11, SNAPC2, LEMD2, RNF157-AS1, PNP, IQCK, GLT8D2, AL390718.1, ENSG00000274693, NDUFB2, UBR7, SOX2, WDR41, AC090970.1, FAM3A, RAB4B, MRC2, ENSG00000262481, RNF145,
AL137244.1, ESRP1, TRAJ22, ENSG00000213433, GLO1, ERVW-1, CCDC106, DAAM1, PRKCZ-DT, ITGAL, ENSG00000258535, ENSG00000267348, ZNF443, UFD1-AS1, MPV17L2P1, ADGRA3, CPM, DHCR7-DT, MTMR12, ENSG00000226121, CEP192, GOLPH3, ZNF22-AS1, ENSG00000236773, AL080248.1,
KHSRP, PPP1R15B, ZMYND11, YIF1B, AL121829.2, MIR6750, KLK7, LINC01411, MUC4, MTRR, GET3, LOC100128334, STAG3L1, CENPS, MED10, MICALL2, NUP155, ENSG00000230438, RNU6-453P, DNAAF11, TPPP, ABCC5, AGBL1, POP5, LENG8,
ENSG00000196564, OPN3, SCGB1A1, RNF14, AC018553.1, AP000240.1, ODAD1, GLIS2-AS1, ENSG00000246982, P2RX1, SNHG19, LOC101927661, SPATA18, SLC22A20P, RDH14, B4GALNT1, AC074044.1, PDGFA-DT, PRSS35, TMEM38B, ENSG00000268157, YAF2, ENSG00000218175, GBP5, LOC100418888,
ATP8B1, ELK4, COL19A1, HOXB5, CTDSPL, ENSG00000262587, PER2, ALOX15B, AGAP1-IT1, SAMD14, CORO7, DAZAP2, HOXB3, ENSG00000277460, SNORA71E, CARD8, RPL26P22, BIRC6, PSMD12, TMEM102, AC068987.1, SERPING1, EXOSC9, COPZ1, C1orf35,
ENSG00000226301, RN7SK, ECT2, GOLGA7B, AC016722.3, ZNF141, APEX1, SF3B3, HERC2, C1RL, MIR554, CD46P1, MRPL16, SPCS3, PFN1, AC105935.1, CENPS-CORT, MIXL1, ENSG00000226330, PIR, CERS6-AS1, KLHL8, ENSG00000197536, FAM187A, SLC4A10,
AC010504.1, ELOA, ENSG00000258809, ZFP36, NTN1, ENSG00000271361, HERC5, UMODL1, FASN, KIRREL2, ZNF75D, CEP63, ENSG00000177776, ASXL3, LAMTOR5-AS1, ENSG00000273184, MIR1284, MYSM1, TNPO1, ANKRA2, SCARNA11, ENSG00000132204, ZNF784, SLC25A36, MFN1,
MIR5188, GNA14, AMER3, LARP4B, PTER, MESP2, MTMR9LP, ATP5MC1, SCAT2, GGT6, ZNHIT1, CWF19L1, S1PR1, CSNK1E, PHLDA3, ATG5, ENSG00000234398, STAB1, OSCAR, ZNF675, RNU6-800P, RGP1, ENSG00000250238, ZNF702P, RPUSD1,
LOC124906140, AKAP8L, AGAP11, TOB2, LINC02914, BPHL, WDR73, OXLD1, ENSG00000231441, WWTR1, TGFB2, LINC02072, SF3B2, PDGFRA, ENSG00000279785, CFAP96, ZNF500, PRR3, HMGA2-AS1, RNF216P1, DNAJC10, NOX5, PGM5P2, MRPS31, SLC23A2,
NRXN2, ENSG00000260308, MYL4, RNA5SP219, SMAD1, YWHAQ, ENSG00000231147, TSPAN6, MFGE8, MBD3, TRMU, IGHVII-65-1, RASSF5, PRR14L, CREM, ENSG00000272894, PPT1, CCR7, AC114401.1, RAD1, DEPDC5, KAT14, XAF1, NID2, TIMM23,
RNF185, AC099518.6, RPL7P10, NUDT17, LARP6, LINC02864, METTL3, RPSAP24, NANS, PCDHB1-AS1, SLC35F1, GOLGA7B-DT, AC073052.2, ANAPC7, RNU6-335P, ITGB8-AS1, RPS27AP16, CACNA2D1, ENSG00000276087, GPR37, AC025162.1, ENSG00000272657, NRDC, TRABD2B, TDRKH,
PRKAR2A-AS1, SLU7, IMMT, ASB2, CDKN3, RN7SKP11, ENSG00000268149, KCNJ15, ENSG00000235411, HSF1, LINC02815, ENSG00000228175, HMGXB3, NDUFB6, CEP295NL, SH3D19, PDLIM1, LOC100130018, LOC101928565, MT-TC, ACAT1, RFC3, CDK5R1, LIFR, DNTTIP1,
ENSG00000227398, ENSG00000264093, TIGAR, WSB2, BCAP29, AL022313.4, RN7SL49P, ALDOA, FANCB, EPSTI1, ENSG00000279368, TMOD2, TRAJ31, AGPAT4, IMPDH1P10, CCDC13, ENSG00000231005, GPR148, GRASLND, NXT1, ATP5MC3, ZGPAT, SRSF5, C8orf76, AC005306.1,
ZBED3, RIDA, FER1L4, CT75, STK4-DT, GART, HEATR5B, MIR130AHG, TSHR, HDAC4, EDN1, TMEM256, LRG1, ZNF480, SCARNA16, GPR161, TYRO3, FZD2, UICLM, ENSG00000267352, TEAD3, TPX2, SNX24, MTSS1, CIAPIN1,
ENSG00000232212, ENSG00000230641, ZNF19, PRDM10, MESP1, UBL7-DT, COX20, SDR16C5, CYP1B1, GSN, LINC01111, AL353708.1, PGM5P3-AS1, ZNF431, BCAM, CILP, ENSG00000186301, LINC01664, ZBTB6, DOCK10, DYNC2LI1, ENSG00000260602, PGM2, MUS81, LINC00680,
BEAN1-AS1, ELSPBP1, ANKRD34B, ADCY10, PIGL, LL0XNC01-250H12.3, KLHL29, COL12A1, RNU4-47P, LINC01818, DUSP15, KRT17, JUN, TEX56P, DARS2, CNTN1, AC135048.2, ZBED5-AS1, PPP2CA, BEX4, MPV17L2, MIR4538, PELP1-DT, SKAP1, IRS4,
MIR4252, ARRDC1, REL-DT, SMIM13, LOC124906712, CERS6, KIF2A, LINC00954, AL132642.1, KATNA1, ENSG00000277830, AC012414.5, MACC1, AL359317.1, FAM237B, ARRB1, MIR6765, CIITA, NDNF, AL356488.2, ALDH1L1-AS2, DEFB119, SOD1, CYB5R3, MLLT1,
YLPM1, MRPS15, SNORA57, ENSG00000253666, FABP4, GALNT12, FGF8, IMPACT, AL121895.2, ITFG2, MN1, AC022146.2, AC007881.3, IL17RE, FXN, TMEM18-DT, SLC39A11, ENSG00000259592, ZCCHC24, AP001178.1, AC073094.1, PLEKHA8P1, FBLP1, SORL1-AS1, RAB2A,
UBE2S, SLC7A11-AS1, LOC389602, MIR4504, MIR4276, PYCR2, PSMD7, RAI14, ALKBH5, PUM1, YWHAZ, FRAT1, TMEM245, ENSG00000280717, PSMD5, TOM1, GPR162, CENPK, KLRG1, LUARIS, ZNF608, PAXBP1-AS1, G3BP1, MRPS24, MTMR14,
PIMREG, HINT3, SMG8, ZNF114, AC092155.1, ZNF415, PENK, SSUH2, ARHGAP22, ENSG00000235522, ENSG00000262660, COMMD4, MIR548A2, ACTG1P12, ENSG00000235415, OCM2, POLE4, KCNA6-AS1, ENSG00000266989, ZNRF1, AC010997.2, GRB7, MUC3A, CGB7, ADAMTSL3,
NEU1, MED12L, TMC6, MLKL, ENSG00000255085, PRR11, ZNF418, FMNL2, PPM1H, ENSG00000245552, ENSG00000237493, ENSG00000243023, RNU6-798P, ENTPD5, ENSG00000266270, ACAP2, NAAA, ENSG00000176998, NPHP4, TMEM151A, AC023421.1, LOC101927557, SENP2, EFCAB6-DT, ZNF814,
MTMR1, AC007292.3, GPATCH1, ENSG00000241411, CYTH4, ZNF518A, ANKHD1-EIF4EBP3, FKBPL, ZNF709, TRUB1, PTENP1, AL355073.1, DPYSL5, RN7SKP22, ENSG00000251484, ENSG00000279724, NAXD, AC104564.5, PPIAP44, SOCS3, SLC36A4, RREB1, INTS12, DOCK3, ENSG00000243915,
LMO2, C2CD2L, PXYLP1, SLC22A7, SPSB1, ENSG00000252888, LIAS, SEC16A, RNF103, ENSG00000267299, CXCL1, CPB2, CLPTM1, CHEK2P2, ZNF83, ENSG00000217653, CRX, LINC01201, FTL, MIR3197, TAPBPL, DDX49, MIR6794, LOC100421259, PHGDH,
FRG1HP, AC090971.1, ZIM2, AC015712.1, ENSG00000279764, POLR2J3-UPK3BL2, ZNF706, NEK2-DT, ENSG00000228322, CISD1, SPINT1-AS1, TTC39A-AS1, CRISP1, METTL17, PACS2, MIR142HG, HIP1R, CCDC50, MICAL3, FMR1, TCIRG1, PARP4, AC009570.1, ENSG00000269352, AC119677.1,
AP3M2, DONSON, SCRN2, TBC1D9, ENTPD1, CAB39L, ANAPC15, MIR4650-2, PPIAP58, RNU1-125P, ACO2, IGDCC4, PRXL2A, UROD, IDE, MID1, EHBP1L1, HIKESHI, MGME1, LINC00632, ENSG00000235338, TMSB4X, RPS24P5, LOC100507053, WNT3A,
PSEN2, KRT8P36, BLNK, XPNPEP3, EXD1, QSER1, SIX2, LINC00958, SVOP, LOC105375303, PIK3R1, ANKS1B, ENSG00000213549, AL009181.1, AL512380.2, AK7, TOMM22, ENSG00000248050, ENSG00000226085, MAP3K10, CYFIP1, ITPRIPL1, EDEM1, ABLIM1, ENSG00000236643,
ENPP7, AC002059.1, CBARP, TRMT61B, RNU6-1095P, NT5DC1, MRFAP1L1, RPGR, UBE4B, AAGAB, ZC3H3, DPYSL2, GNPTAB, ENSG00000272273, GCM2, RAD51B, TNIP3, LOC102606466, DNAH3, MIR5695, OBSL1, L2HGDH, RHOA, AC064836.3, HYI-AS1,
MIR3944, AL365318.1, PLEKHG6, RELA, ENSG00000265262, FRRS1, LRRC37A7P, NBPF15, DENND3, DDIT3, AL590666.3, AC008434.1, ENSG00000254727, ENSG00000240992, CNPY2, NDUFS6, EMC1-AS1, FRMD5, JAKMIP1, FAM21EP, SLC2A13, SLC25A44, FERMT2, STEEP1, AL136295.2,
SUV39H1, CNOT9, ACSM5, RPS15AP5, HSP90B2P, MIR23C, PPP2R1A, CCT4, KCNIP2, RNU6-1290P, HSPH1, CTBP2, TP53I13, ENSG00000267082, QNG1, MYO5A, MUL1, DNAJC21, ZNF264, RAB19, ENSG00000249519, ZIC4, COQ3, DRG2, LOC105370103,
RASSF4, ATP6V1C2, ENSG00000223749, ETNPPL, OXER1, AC079322.1, BATF2, PMF1-BGLAP, CCDC142, CHPF2, SPATA20, MOB3B, LYSMD2, TXNL4A, FRG1, EPO, DDO, HCG20, AP001160.2, BLTP3B, NR1D2, PKD2L2, EXOC2, C1orf216, TMEM140,
LINC02445, ENSG00000279093, DDX25, VAMP2, MTFP1, TALDO1, RAB7B, CHAF1A, PLPPR1, CCNH, SLC25A23, ENSG00000238132, CENPE, VAPB, MIR1207, SNAI3-AS1, ENSG00000270993, PUS10, SNX32, PEAR1, XXYLT1-AS1, TJP3, ENSG00000176243, ENSG00000267725, SYNGR4,
PCNA, FNDC7, DMAP1, INTS6, SNORD23, AC013726.1, SLAIN2, ENSG00000233183, AKAP8, AL136298.1, ZFHX4, ENSG00000232624, C1orf174, USP8, RAB35-AS1, PHAX, PELP1, PURPL, NPM3, CDH3, SQLE, ENSG00000223734, MLXIPL, TMEM225, RPL5P20,
RBM48, CLK4, RBP1, LAPTM4A, GIPC1, RNU6-790P, SLC2A8, TRIM36, AC005753.1, DMTF1-AS1, LENG1, EXOC5, LOC101928475, INPP5D, REPS1, TRIM65, ACVR1B, SNED1, RIBC1, ENSG00000188280, CACNA1G, GOLGA6A, SLC12A3, GEM, GHITM,
PSMD14-DT, CHKB-CPT1B, TIPE3, FAM13A, RUSC1, ALOX12, PRRC2A, ENSG00000226976, ENSG00000115239, B3GLCT, SPMIP6, SKIDA1, NOL7, SKIC8, MLX, C1orf159, RNA5SP464, H4C5, HPCAL1, AL121845.4, AC244517.1, LCMT1-AS1, PAH, ZMAT3, MAP7D2,
AP1S2, CTSO, PPOX, LINC00853, GPR85, PGCKA1, SNRPA, LINC02289, TMEM168, SHFL, CCDC138, PLEKHA8, ALG10B, AOX1, CD19, IPPK, SNAPC4, ENSG00000256704, PHLDB3, B4GALT4, ENSG00000218027, ENSG00000223519, ENSG00000268133, ENSG00000242242, TUSC2,
RPL13P14, KRT10, ENSG00000236216, SBSPON, TRIM72, HAPSTR2, PDCD5, LINC02547, NR2F1-AS1, RN7SL735P, ADGRE2, TFPI2, ZKSCAN3, WWP1, CAV2, ZNF382, PHB2, GTF2B, CSRNP2, ENSG00000224851, AC010969.1, MPST, STX1B, RAB1A, PUS1,
SLC20A2, KIF1C, ENSG00000225205, ENSG00000244513, AZI2, INHBE, MIR3677, FUBP3, MED18, ENSG00000275400, ARHGAP44, ENSG00000258655, MIDEAS-AS1, RNF125, PROCA1, RPL7AP65, SYT7, TSLIG3C, PDPK1, YIF1A, ENSG00000227953, SNHG3, CENPO, CATSPERD, AL591222.1,
ENSG00000283023, AMBP, ENSG00000213187, AC008662.1, LOC124906346, ENSG00000233270, MIR4521, ZNF621, RRAGB, SLC2A6, HELZ, ZNF585A, WNT6, ENSG00000218617, SLIT2, ARB2A, BCO2, MAPK11, NMRK1, SRRT, GALNTL5, TOP1MT, AC069503.3, AL590302.1, ENSG00000144785,
AEN, CLEC3A, PI4KB, RN7SL363P, COXFA4L2, E2F4, ENSG00000243243, EMID1, ANKRD50, SNAP25, SNORD26, LINC01273, HEPHL1, MIR4477B, AC005277.1, ENDOG, AL138995.1, SLC25A30, Z82185.1, MCTP1, LRCH1, ID3, SHOC2, CFDP1, RFNG,
AC004973.1, MT-TF, ENSG00000203804, AC080013.6, KPNA5, CLTA, AMPD3, CCDC162P, AVPI1, LAMP2, MSI2-AS1, DLGAP5, NUB1, SLC5A5, APOOL, USP28, ENSG00000228700, EIF2AK4, THYN1, WDR26, ADGRG1, KRT7-AS, TECPR1, MIR3934, FBXO36,
IL7, C12orf42, MIR9-1, INO80D, SDC1, AKAP17A, LPCAT4, TYW2, ENSG00000162840, PSMB4, FZD10, EMC4, ENSG00000236638, SMYD3-AS1, SLCO2A1, PADI2, RGS12, FIRRE, POLR3F, RNA5SP357, ENSG00000178082, MIR3976HG, CYB5R5, SMC1A, CTNNBL1,
NRIP2, ENSG00000241627, ENSG00000254610, CAMK2A, GCOM1, MYO5B, RCSD1, DHCR24, MRPL43, C19orf44, ADO, FANCA, MIR3621, USP3, ENSG00000265313, CFAP299, ENSG00000226783, ENSG00000234509, LINC00709, PRPF40B, FAM50A, EIF5A, PPP3CB-AS1, CA13, ENSG00000233858,
ABAT, RPS3A, SMCO4, ENSG00000233377, RND3, MIX23, ENSG00000251668, PPP1R21, AL589843.1, ENSG00000258316, AC022296.4, TRMT61A, FBXL18, ELF2, AC008750.5, AC010761.6, NIFKP5, RN7SL554P, RTN3, MTARC1, DDX31, ENSG00000216775, MRPL18, LOC124900372, CIAO2A,
GHR, RNASEK-C17orf49, MASTL, SLC30A5, KLHDC4, LINC01629, CDK5R2, AC008738.1, ENSG00000251680, RNU6-450P, ENSG00000236255, CCDC88C, NFIL3, LINC02723, RNU6-1008P, SLC2A10, FLNB, MTCO3P27, FAM53A, ZNF467, HSD3B7, AGT, TSPYL5, CCHCR1, MEST,
AC005381.1, MIR17HG, PCK1, SECISBP2, CYRIA, DAG1, COA7, C18orf32, NT5C2, C9, HSF4, MIR5590, CDC37, GRIK3, PIH1D2, CCR2, FAM237A, CKMT2-AS1, EXOC6, RPL5P28, GPSM2, CEP70, TRIM67, SLFNL1, TRAV1-2,
Telomerase-vert, ENSG00000274328, FGD5-AS1, ENSG00000261575, TRUB2, CCDC69, AP001893.3, LINC02579, FGD3, AP001432.1, ENSG00000255254, SCUBE1, TSC22D2, ENSG00000250602, ENSG00000263917, UBIAD1, CHRAC1, H2BC11, RPL32P30, GIT1, KCTD10, TWF2, FXYD2, RNA5SP111, ENSG00000266561,
DYNC1LI1, CUL4B, LBR, KBTBD11-AS1, SBF2-AS1, LINC01413, ENSG00000279329, SERINC1, ENSG00000250115, MIR4734, AC007448.3, AC023790.2, ZNF414, EXOSC10, ENSG00000249157, ENSG00000233111, COX16, UPF3A, MCF2L2, ACSF2, TAF4, MROH6, PSMA3-AS1, ADSS2, SNX19,
ZFC3H1, BCL10, HAS3, MAN2B1, AL512288.1, RNU7-81P, AL359081.1, ARL14EP, ENSG00000251151, ZNF599, CHRNA3, AC091544.4, MRPL40, CYP4F8, PDE4D, ENSG00000253172, PLCB2, PPP2R5B, PCBP4, ENSG00000267047, ZNF750, ACSL6, ZFP69, SCHLAP1, ADGRL1-AS1,
EFCAB10, SLC4A9, ENSG00000242960, AP000721.2, COMMD3-BMI1, SLC37A2, LOC124904154, EFCAB7, RNA5SP467, AL157371.1, AC068492.1, ENSG00000218198, ZNF354B, ENSG00000277511, TMTC3, COG3, ENSG00000257137, GMFG, AC009118.1, FCER1A, SLC16A12, TSPAN15, ZMYND19, ZNF35, CKMT2,
FAM133B, ENSG00000230647, TBC1D8B, SYP-AS1, RPS6P9, HS3ST2, DPH2, PAPOLG, TAF1D, ENSG00000270228, AQP10, HPS1, TCN2, MAP2K7, ADH5P3, CSMD1, ARHGAP1, TSC22D3, ENSG00000235829, PROCR, EPHX4, CRBN, GPS2P2, ENSG00000204685, LPIN1,
SULT1B1, MAP6, ATP5PF, RPL17P41, CLCN3, WASHC2C, AL158151.3, UBE2V2, DYNC1I2, LPCAT3, AC022447.3, ZNF250, GLDC, TARBP1, ENSG00000251666, WASHC2FP, S1PR4, KIAA1614-AS1, ITGB4, LPAR3, GNRHR2, ZNF532, DNMBP, GNAO1, PIN1-DT,
URGCP, SORBS1, ENSG00000259425, ENSG00000214347, VRK2, SMTN, NUP43, KLF2-DT, UNC93B6, PGA3, PRR29, ENSG00000283269, RPS24, UBE2J2, ATG2B, MSC, AC063948.1, ZNF93, APOA1, FZD4, RABIF, P4HA3-AS1, ORAI2, ARID5A, DENND4A,
ANKRD26, HBQ1, WBP2, LINC01555, TRPV3, TEX264, GPLD1, AC023300.1, MAST4, ENSG00000242041, MIR941-3, OARD1, LIPA, MTREX, ENSG00000271849, LRRC27, KRAS, PRDX1, AL354892.1, VEGFA, PKNOX1, P2RX5-TAX1BP3, NCK1, APLP1, TBC1D10A,
EIF2AK2, SMIM47, NRXN1, ENSG00000279939, TYMSP2, CCDC178, CCDC42, EGFL7, LINC02614, ATOSB, ENSG00000277324, PBDC1, IGBP1C, RNA5SP144, MAP4K3, LNCATV, SEZ6, PCSK1N, RNA5SP160, AC091163.1, ENSG00000203546, RN7SL34P, MIR152, XKR9, CPAMD8P1,
AL356309.1, LINC01354, SLC26A6, NFYC, EFHD2, CCNQ, BUD13, ECE2, ENSG00000228076, GALT, ST13P4, MNMIP1, PROSER2, MYZAP, ARPC2, PRMT6, TSPAN13, KIF20B, AL031663.3, GLUD1P2, RPS27P26, THAP3P1, ENSG00000243347, RGMB, ATP1B2,
FRAT2, LRRC20, AC068397.1, MYO9B, MCCC1, POLR2F, AKR1D1, ZNF490, ENSG00000263370, UQCRB, LOC124908064, SPRED1, OTULIN, ENSG00000270705, ENSG00000236017, SLTM, TENT4B, ESAM-AS1, PDK3, DIRC3, MRPL55, RECQL, MIR6795, RAB6B, ISY1,
ENSG00000221753, LINC01535, ENSG00000255292, ARHGEF10, MIR4669, LDLRAD3, ZNF79, AC087273.1, RWDD3, NOS2P1, ENSG00000282907, CD81, ENSG00000228242, CUEDC1, STX5, ZNF331, HDHD5-AS1, ENSG00000275646, AC008764.6, MORN3, ENSG00000249494, WDR46, ENSG00000248925, ENSG00000278963, AC022211.3,
ENSG00000279971, GOSR1, TLE2, PDE8B, MAB21L3, AC114781.2, ENSG00000279136, SEPTIN11, BLMH, KCNC4, TMEM120B, TOMM40, CLEC4M, CHCHD6, BBS10, ENSG00000224311, LIMCH1, SIRT2, DNAAF3, CCDC191, SNX27, GNG8, TTLL8, GRB2, SMPD4,
NAA60, SLC22A8, RBMS3-AS3, FAR2, EIF3A, FAM81A, NAB2, CLNK, EPHB2, APBB1IP, LDB1, PROSER1, P2RY11, AC011586.1, CDKN1C, IKBKB-DT, AC026202.3, LINC02901, AL137076.1, ENSG00000279931, SDR39U1, HMX3, TRMT10C, MARCHF4, RAB5A,
FAM228B, AC084018.2, GATA3, DUS3L, SMAD5, FOXA2, DLD, DLK2, MIR2113HG, TUFT1, DACT3-AS1, CENPC, PCMT1, TECR, ETV6, LOC105374971, MRNIP-DT, LOC100996437, AC069185.1, ENSG00000272663, SEC11A, DGUOK, AC051649.1, AC040904.1, ARNT,
LOC105370532, ENSG00000232022, DEF8, TRIR, CD164, HBS1L, LTBP2, SCOC, AMACR, SPATA31B1P, HSPB7, DFFA, C8orf82, FOXN4, SLC35B1, HIBCH, ITIH4, PTPN1, HS3ST1, COPB1, ENSG00000144455, LINC02504, SPINK4, MDK, AC025048.1,
COX7A1, ARHGEF16, NMRK2, FENDRR, ENSG00000280399, HOXC4, RN7SL835P, ABCA6, SLC25A39, PON3, ABCA8, ENSG00000224207, COX19, ITM2BP1, AC090260.1, RNU6-437P, ENSG00000223117, GYPB, BTN2A3P, KDM5C, TAPT1, ENSG00000251184, ENSG00000224032, UBE2D3P3, PROSER3,
NT5DC4, AFG1L, SDHB, NDUFAF1, ENSG00000224968, TTLL7-IT1, CLIP2, GATA4, LOC105374328, DTNB, SRPK2, CERS4, SFXN1, TMEM74B, RNY4P36, ENSG00000251682, LOC283683, C12orf75, ENSG00000228144, CKAP4, SLC17A9, PDE9A, LSM12, SUPT4H1, AC011676.4,
SOCS5, CIBAR1-DT, AC105137.2, ELL2P3, DLL1, LPCAT1, PIAS3, AC103724.3, AP4B1, GLRA3, IGLV6-57, FTH1P2, EYA1, AL359915.1, KRT8P28, PAXBP1, SRSF11, SSBP3P6, U8, SNTA1, RPL37A, FBXL17, SSR4, CALR3, LINC02391,
FZD5, AC020910.5, AC106799.1, LINC00910, HOXB-AS1, C21orf91, RAB9A, ARHGAP29, RNU6-778P, ASF1A, AC027277.2, MIF, LOC105372480, JMJD1C, VTI1A, RCN3, NKTR, CBLN1, RN7SKP8, SRSF2, ENSG00000225182, ENSG00000249755, RPL26P8, SOWAHD, AARSD1P1,
TAF5, SMOX, FBXO25, FBXO46, HSPB8, MORN5, ZNF833P, AC012506.2, ENSG00000245526, ENSG00000279075, RNU6-664P, ST6GALNAC3, PSMB5, ACTG1P19, BCL2L13, COL14A1, NT5C, EPS8L3, ENSG00000272139, ETFA, YJU2, AC027607.1, ENSG00000260479, GARIN2, ARFIP1,
UQCRC1, TMEM175, TMX4, ACD, DPH3, GABRB2, ENSG00000283196, ENSG00000267533, KCTD21-AS1, RPS10P27, CARS2, MAPK13, CDK8, ENSG00000271414, ENSG00000232874, JDP2, PEX1, FLVCR1, SCAND3, GLI3, SGMS2, RN7SL33P, ENSG00000269516, NRIP3, AC132825.3,
PER1, AC010333.3, MAP1LC3B2, IRGQ, LOC100288590, AC144836.1, NR2F1, RN7SL555P, ENSG00000236431, SFRP2, AC087277.2, A1BG-AS1, ENSG00000280137, ENSG00000261045, LINC02863, ZBTB21, ELAVL1, H2BC27P, RNA5SP481, ENSG00000256028, RPLP0P3, KTN1-AS1, ENSG00000279469, RBM39, KIAA0513,
PACSIN1, LIMK1, TOGARAM2, PCGF2, IRF2BPL, KIAA0930, MANBAL, AC093484.2, EMX2OS, PCM1, ONECUT1, AF038458.2, AC099567.1, MIR4739, STIM2-AS1, ENSG00000247570, SLC22A14, AC090607.5, ENSG00000253218, SPOCK2, PDLIM2, ENSG00000249572, XPO7, ENSG00000235645, AMER1,
PHYHIPL, SOCS7, RABAC1, ZNF225-AS1, ENSG00000253224, NOTCH1, OST4, TRRAP, TAF7, AC011468.5, PIP4K2A, TVP23C-CDRT4, KLHDC7A, ANKRD13A, OPA1, ZNF461, JADE1, TLCD4, LOC101928796, ENSG00000263648, ENSG00000230185, ENSG00000248128, SLC17A2, AC020663.2, MYH9,
DDIT4-AS1, ENSG00000250900, LLPH, ARMH3, ENSG00000243766, DCUN1D4, IP6K3, AHCTF1, ZNF607, TICRR, AC018521.4, ENSG00000274605, TUBA1A, ITGB7, MED14, CMBL, PIP5K1C, ENSG00000228791, TP53, SLC3A2, ERCC5, ENSG00000235072, ENSG00000233058, SHBG, ENSG00000267561,
RN7SKP290, MT-TM, ADAM9, INTS6-AS1, AL591504.1, TRAPPC3, LINC00836, IER3IP1, ENSG00000255583, KRT23, POU4F3, ENSG00000269172, AC100823.1, NQO1-DT, STAG3L3, ENSG00000229220, FBXW5, AC008572.1, ZNF235, DIPK1C, MIR518C, GSTO3P, LOC100420790, AL138767.1, SLC29A3,
PMS2P3, ENSG00000259053, EGR2, ZNF444, ENSG00000258810, KRT8P22, RPS6KA4, AL590730.1, LERFS, LOC124902013, PYGB, VIPAS39, AC012358.3, ALOXE3, EXOSC2, RPL9P24, LOC124901197, LMAN1L, XKRX, GSDMB, SLC25A26, ENSG00000262962, NPHP3, ARK2C, ENSG00000229345,
NME4, PLXNA3, ADAMTS19, PABPC1L2B-AS1, MITF, MGAT4B, ALG2, RABEP2, PHF3, FAM110A, LOC124904242, NUP62CL, LOC105376654, AL360268.2, MORF4L2, USP39, PIGPP4, AC023469.2, DHX35, INAFM1, SEPTIN4, SLC28A2-AS1, ENSG00000205794, LRAT, AC024267.6,
UFSP2, WDR3, NUCKS1, PATL1, EMSY, CACNB4, BUB1B, RGMB-AS1, TRIM8, ITGA4, NR2C1, BTC, LINC02747, AC018730.1, SH3PXD2A-AS1, TPRKBP2, LINC02418, REDIC1, LMF2, ARHGDIA, GCNT3, NIFK, GEMIN4, RNU1-55P, KLLN,
ZNF358, TSNARE1, PIGO, OR4D11, ZNF598, ENSG00000250956, RNF180, LOC100421787, CDC14A, AC008543.5, ZNF91, ZFP82, P2RY2, SP140L, ZNF626, SLC46A1, PLCD1, GRIK4, LOC124903931, SLC7A5-AS1, CCNI, TCHHL1, FUT8, LOC124903398, JRKL,
ENSG00000244036, MDGA1, S100A11, ENSG00000251396, SCD, TRAPPC6B, THSD7A, SGCE, SLC7A9, OR2Y1, MMP16, SNRPF, POU2F3, MIMS2, ZGLP1, SNX15, PSTPIP1, AC055717.2, CEP164, LAP3, ELFN1-AS1, RPSAP6, TIPRL, HNRNPAB, TMEM123,
PPFIBP1, AL450990.1, GRK4, RBM12, PGM2L1, KRABD2, NLRP2, SEC14L5, KLHL26, TNFRSF10C, IL1RN, LOXL4, IKZF1, WDR97, ARID1B, LINC01931, ENSG00000204011, ENSG00000271430, PPM1E, PPP2R2D, NIPAL2, ENSG00000228466, ENSG00000257489, TDRD7, TTC9,
ENSG00000248717, KDM4D, IL6R, MIR99AHG, TAF8, ALG10, ENSG00000224318, LOC101929270, HSPA5, NECAB3, GSE1, DDX52, TRAF3, NT5DC3, C11orf71, PDE1B, POPDC1-AS1, FUNDC2, ZNF491, SERTAD3, CMPK2, MIR3681HG, EXO5, SPTB, ZFAS1,
LUC7L3, LOC124904767, ENSG00000230997, ANAPC5, ENSG00000272741, PPP1R13B, CNBD1, ENSG00000257808, ZNF890P, RN7SL45P, NFIB, RHOD, LOLI1, PALS1, SLC35G6, SHMT2, NUDT19P6, ENSG00000231536, ENSG00000279805, ERLN, EIF3J-DT, LINC03125, RNU6-951P, PANK3P1, CDC42EP1,
RNF25, PDLIM3, DENND3-AS1, EML3, NPHS1, CEACAM4, DARS1, SNHG25, ENSG00000280404, MIR4258, DET1, SSU72-AS1, AC021016.3, IQCN, LPP-AS2, ENSG00000255200, RPS11P5, KLF2, NT5DC2, RNA5SP165, BIRC7, HADHB, UBB, PCNX4-DT, SETBP1,
ENSG00000260342, ENSG00000270269, ENSG00000262420, IL1R1, SP5, CHD4, RNU6-57P, CUL3, ENSG00000267318, C1QTNF4, TTC33, AC002310.4, CALHM4, ARF1, ENSG00000260469, ENSG00000279692, ENSG00000235224, ENSG00000272459, C16orf95-DT, KLHL27, MIR3116-1, PCDHB2, LOC100128079, ENSG00000268434, CCDC9B,
NUDT6, ACIN1, ATXN7L3P1, NSG2, HPGD, MTRF1, ENSG00000279392, ALG14, ENSG00000244301, IL27RA, ACOX1, ENSG00000254635, GSTM1, AC026785.3, ENSG00000228393, REPIN1, CNR2, RNF39, ENSG00000260549, ABCF2, ENSG00000204071, TXNDC5, ENSG00000226989, TMEM187, TMEM217,
COG4, BRD10, GJC1, ENSG00000230118, PKP2, ENSG00000230658, C9orf40, SNHG10, MRPS26, NOP35P1, ALG1, AC008635.1, AC108472.1, MEGF10, TIGD3, LRRC14B, ZNF253, ENSG00000256464, MAEL, ENSG00000282827, LDB2, RASA2, PKHD1L1, CLASRP, RPL7AP47
